Organism: Drosophila melanogaster
Source: FlyBase phenotype annotations (phenotypic class, or the anatomical structure affected)

Genes whose perturbation gives this phenotype (7):
- amos (absent MD neurons and olfactory sensilla): amos<Roi-1> PMID:11861566
- rdgA (retinal degeneration A): rdgA<unspecified> PMID:1569127
- ben (bendless): ben<1> PMID:8182464
- wts (warts): wts<P1> PMID:16143107
- oc (ocelliless): oc<uvi> PMID:12967559
- msk (moleskin): msk<5> (somatic clone) PMID:17110483
- ttk (tramtrack): ttk<1> PMID:8504931

Phenotype: rhabdomere R8
Any rhabdomere (FBbt:00004212) that is part of some photoreceptor cell R8 (FBbt:00004227).
Identifier: FBbt:00004228
Parent terms: is a rhabdomere of eye photoreceptor cell; part of photoreceptor cell R8
